GO term: phospholipid transport
Species: Candida dubliniensis CD36
Database: Gene Ontology annotations
Description: The directed movement of phospholipids into, out of or within a cell, or between cells, by means of some agent such as a transporter or pore. Phospholipids are any lipids containing phosphoric acid as a mono- or diester.
Identifier: GO:0015914
Parent terms: is a lipid transport; is a organophosphate ester transport
Child terms with annotated genes: phospholipid translocation (1)
Aspect: biological process
Evidence codes: IEA electronic annotation

Genes annotated directly: acts upstream of or within, IEA (5):
CD36_04380, CD36_42960, CD36_50570, CD36_83200, CD36_87150

Further genes annotated to more specific terms (1):
- CD36_54070 (uncharacterized protein)
